ionotropic glutamate receptor signaling pathway
Bos taurus, Gene Ontology annotations

The series of molecular signals initiated by glutamate binding to a glutamate receptor on the surface of the target cell, followed by the movement of ions through a channel in the receptor complex, and ending with the regulation of a downstream cellular process, e.g. transcription.

Identifier: GO:0035235
Synonyms: ionotropic glutamate receptor signalling pathway
Parent terms: is a glutamate receptor signaling pathway; is a ligand-gated ion channel signaling pathway
Child terms with annotated genes: AMPA selective glutamate receptor signaling pathway (1)
Aspect: biological process
Evidence codes: IBA biological aspect of ancestor; IEA electronic annotation; ISS sequence or structural similarity

Genes annotated directly (3):
- CDK5R1 (cyclin dependent kinase 5 regulatory subunit 1): involved in, ISS
- GRIN3B (glutamate ionotropic receptor NMDA type subunit 3B): involved in, IBA
- GRIN3A (glutamate ionotropic receptor NMDA type subunit 3A): involved in, IBA

Genes annotated directly: involved in, IEA (13):
- GRIA1 (glutamate ionotropic receptor AMPA type subunit 1)
- GRIA2 (glutamate ionotropic receptor AMPA type subunit 2)
- GRIA3 (glutamate ionotropic receptor AMPA type subunit 3)
- GRIA4 (glutamate ionotropic receptor AMPA type subunit 4)
- GRID2 (glutamate ionotropic receptor delta type subunit 2)
- GRIK3 (glutamate ionotropic receptor kainate type subunit 3)
- GRIK4 (glutamate ionotropic receptor kainate type subunit 4)
- GRIK5 (glutamate ionotropic receptor kainate type subunit 5)
- GRIN1 (glutamate ionotropic receptor NMDA type subunit 1)
- GRIN2A (glutamate ionotropic receptor NMDA type subunit 2A)
- GRIN2B (glutamate ionotropic receptor NMDA type subunit 2B)
- GRIN2C (glutamate ionotropic receptor NMDA type subunit 2C)
- GRIN2D (glutamate ionotropic receptor NMDA type subunit 2D)

Further genes annotated to more specific terms (1):
- ADRB2 (adrenoceptor beta 2)
